Disease: orofaciodigital syndrome type 14
Species: Homo sapiens
Database: GenCC gene-disease validity submissions
Identifier: MONDO:0014413

Genes (1):
- C2CD3 (C2 domain containing 3 centriole elongation regulator): definitive (autosomal recessive, ClinGen) PMID:19004860 PMID:24997988; strong (autosomal recessive, Labcorp Genetics (formerly Invitae)) PMID:251156 PMID:251480; supportive (autosomal recessive, Orphanet) PMID:24997988; strong (autosomal recessive, G2P) PMID:24997988 PMID:25421854
